Organism: Xenopus laevis
Source: Alliance of Genome Resources disease annotations
Evidence codes: IEA electronic annotation

Associated genes (4):
- ifng.L (interferon gamma L homeolog): implicated via orthology, IEA based on IFNG (Hsa)
- ifng.S (interferon gamma S homeolog): implicated via orthology, IEA based on IFNG (Hsa)
- tsc2.L (TSC complex subunit 2 L homeolog): implicated via orthology, IEA based on TSC2 (Hsa)
- tsc2.S (TSC complex subunit 2 S homeolog): implicated via orthology, IEA based on TSC2 (Hsa)

Disease: tuberous sclerosis 2
A tuberous sclerosis that is characterized by hamartomas in multiple organ systems and has material basis in autosomal dominant inheritance of heterozygous mutation in the TSC2 gene, which encodes tuberin, on chromosome 16p13.
Identifier: DOID:0080325
Synonyms: TSC2
Parent terms: is a tuberous sclerosis
